Organism: Mus musculus
Source: MSigDB 2026.2.Mm, Mammalian Phenotype Ontology

Members (48):
Ryr1, Otx2, Hmgxb3, Polb, Atp11a, Xpnpep1, Gm5544, 4933434E20Rik, Nsun2, Smg9, Psph, Tcf7l2, Tgfa, Brd2, Chtop, Atg16l1, Gas2l2, Celf4, Ssr2, Rpgrip1l, Kif21a, Actn4, Coro1c, Prrc2b, Traf6,
Setd5, Mybphl, Kifbp, Man2b1, B9d2, Foxf2, Rala, Myf6, H13, Chst11, Myf5, Tmem106b, Morc2a, Sh3pxd2a, D930028M14Rik, Col4a2, Zmynd11, Ehbp1l1, Pdzk1, Cir1, Tbc1d20, Pitx2, Rundc1

Gene set: MP_ABNORMAL_EYE_MUSCLE_MORPHOLOGY
any structural anomaly of the muscles of the eye
Exact source: MP:0003686
